Thrap3 (thyroid hormone receptor associated protein 3)
Mus musculus, RegNetwork

Targets (25):
Cdk8, Cdk9, Jarid2, Med1, Med10, Med11, Med12, Med13, Med13l, Med14, Med15, Med16, Med17, Med18, Med19, Med21, Med23, Med26, Med27, Med28, Med30, Med31, Med4, Med7, Nphp4
